Organism: Xenopus laevis
Source: Gene Ontology annotations
Aspect: cellular component
Evidence codes: IEA electronic annotation

Genes annotated directly (1):
- piga.L (phosphatidylinositol glycan anchor biosynthesis class A L homeolog): part of, IEA

GO term: glycosylphosphatidylinositol-N-acetylglucosaminyltransferase (GPI-GnT) complex
An enzyme complex that catalyzes the transfer of GlcNAc from UDP-GlcNAc to an acceptor phosphatidylinositol, the first step in the production of GPI anchors for cell surface proteins. The complex contains PIG-A, PIG-C, PIG-H, PIG-Q, PIG-P, and DPM2 in human, and Eri1p, Gpi1p, Gpi2p, Gpi15p, Gpi19p, and Spt14p in budding yeast.
Identifier: GO:0000506
Synonyms: GPI-GlcNAc transferase complex; GPI-GnT complex; GPI-N-acetylglucosaminyltransferase complex
Parent terms: is a membrane protein complex; is a endoplasmic reticulum protein-containing complex; is a transferase complex; part of endoplasmic reticulum membrane
